microRNA set: OAT
Species: Homo sapiens
Database: miEAA, NPInter mature

microRNAs (35):
- hsa-miR-500b-5p
- hsa-miR-500a-3p
- hsa-miR-384
- hsa-miR-889-3p
- hsa-miR-204-3p
- hsa-miR-4282
- hsa-miR-182-3p
- hsa-miR-655-3p
- hsa-miR-516b-3p
- hsa-miR-32-3p
- hsa-miR-125a-3p
- hsa-miR-125b-5p
- hsa-miR-516a-3p
- hsa-miR-455-3p
- hsa-miR-501-3p
- hsa-miR-1271-3p
- hsa-miR-548s
- hsa-miR-1284
- hsa-miR-218-1-3p
- hsa-miR-590-3p
- hsa-miR-16-1-3p
- hsa-miR-211-3p
- hsa-miR-362-3p
- hsa-miR-561-3p
- hsa-miR-96-5p
- hsa-miR-330-3p
- hsa-miR-603
- hsa-miR-1248
- hsa-miR-4319
- hsa-miR-656-3p
- hsa-miR-331-3p
- hsa-miR-496
- hsa-miR-369-3p
- hsa-miR-7-2-3p
- hsa-miR-4297
